GO term: xanthine dehydrogenase activity
Species: Bos taurus
Database: Gene Ontology annotations
Description: Catalysis of the reaction: xanthine + NAD+ + H2O = urate + NADH + H+.
Identifier: GO:0004854
Parent terms: is a oxidoreductase activity, acting on CH or CH2 groups, NAD or NADP as acceptor
Aspect: molecular function
Evidence codes: IBA biological aspect of ancestor; IEA electronic annotation; ISS sequence or structural similarity

Genes annotated directly (1):
- XDH (xanthine dehydrogenase): enables, IEA; ISS; IBA
